linear skin defects with multiple congenital anomalies 1
Saccharomyces cerevisiae S288C, Alliance of Genome Resources disease annotations

A syndromic microphthalmia characterized by unilateral or bilateral microphthalmia and linear skin defects on the face and neck in females and in utero lethality in males that has material basis in heterozygous or hemizygous mutation in the HCCS gene on chromosome Xp22.2.

Identifier: DOID:0111808
Synonyms: LSDMCA1; MCOPS7; microphthalmia, dermal aplasia, and sclerocornea; microphthalmia-dermal aplasia-sclerocornea syndrome; microphthalmia with linear skin defect syndrome; microphthalmia with linear skin lesions syndrome
Parent terms: is a X-linked dominant disease; is a syndromic microphthalmia; is a MLS syndrome
Evidence codes: IEA electronic annotation

Associated genes (1):
- CYC3 (holocytochrome c synthase CYC3): implicated via orthology, IEA based on HCCS (Hsa)
